nuclear estrogen receptor activity
Bos taurus, Gene Ontology annotations

A nuclear receptor activity regulated by estrogen binding and modulating the transcription of specific gene sets transcribed by RNA polymerase II.

Identifier: GO:0030284
Parent terms: is a nuclear steroid receptor activity
Aspect: molecular function
Evidence codes: IEA electronic annotation

Genes annotated directly: enables, IEA (4):
- ESR1 (estrogen receptor 1)
- GPER1 (G protein-coupled estrogen receptor 1)
- PDE3A (phosphodiesterase 3A)
- ESR2 (estrogen receptor 2)
